Organism: Gallus gallus
Source: Gene Ontology annotations
Aspect: cellular component
Evidence codes: IEA electronic annotation

Genes annotated directly (2):
- VANGL2: located in, IEA
- ASTN2 (astrotactin 2): located in, IEA

Further genes annotated to more specific terms (5):
- PKP2 (plakophilin 2)
- LRIT3 (leucine rich repeat, Ig-like and transmembrane domains 3)
- RGS7 (regulator of G protein signaling 7)
- GNB5 (G protein subunit beta 5)
- A0A8V0YZ16

GO term: cell pole
Either of two different areas at opposite ends of an axis of a cell.
Identifier: GO:0060187
Parent terms: is a cellular anatomical structure
Child terms with annotated genes: cell tip (5)
